Compound: PRENALTEROL
Species: Homo sapiens
Database: Probes & Drugs

Targets (5):
- ADRB1 (adrenoceptor beta 1): partial agonist; biochemical pActivity 6.6
- ADRB2 (adrenoceptor beta 2): biochemical pActivity 5.97
- ADRB3 (adrenoceptor beta 3): agonist
- PTGS1 (prostaglandin-endoperoxide synthase 1): biochemical pActivity 5.14
- SLC6A2 (solute carrier family 6 member 2): biochemical pActivity 5.34
